Organism: Rattus norvegicus
Source: Gene Ontology annotations
Aspect: biological process
Evidence codes: ISO sequence orthology

Genes annotated directly (1):
- Fabp1 (fatty acid binding protein 1): acts upstream of or within, ISO

GO term: response to paracetamol
Any process that results in a change in state or activity of a cell or an organism (in terms of movement, secretion, enzyme production, gene expression, etc.) as a result of a paracetamol stimulus.
Identifier: GO:1901554
Synonyms: response to acetaminophen
Parent terms: is a response to nitrogen compound; is a response to oxygen-containing compound
